# TG(22:4(7Z,10Z,13Z,16Z)/20:1(11Z)/20:4(8Z,11Z,14Z,17Z))

Organism: Homo sapiens
Source: Harmonizome dataset HMDB Metabolites of Enzymes
Set type: metabolite
Association: protein-metabolite associations by manual literature curation
Measurement: association by literature curation

Genes (34):
- CPT1A (carnitine palmitoyltransferase 1A)
- LIPF (lipase F, gastric type)
- APOA4 (apolipoprotein A4)
- CES1 (carboxylesterase 1)
- APOA1 (apolipoprotein A1)
- LIPE (lipase E, hormone sensitive type)
- PNPLA3 (patatin like domain 3, 1-acylglycerol-3-phosphate O-acyltransferase)
- LIPC (lipase C, hepatic type)
- DGAT2 (diacylglycerol O-acyltransferase 2)
- APOE (apolipoprotein E)
- LPL (lipoprotein lipase)
- PLB1 (phospholipase B1)
- CPT1B (carnitine palmitoyltransferase 1B)
- MOGAT1 (monoacylglycerol O-acyltransferase 1)
- APOA5 (apolipoprotein A5)
- CPT2 (carnitine palmitoyltransferase 2)
- MOGAT2 (monoacylglycerol O-acyltransferase 2)
- SLC27A1 (solute carrier family 27 member 1)
- LIPG (lipase G, endothelial type)
- APOB (apolipoprotein B)
- PNLIP (pancreatic lipase)
- CETP (cholesteryl ester transfer protein)
- PNLIPRP2 (pancreatic lipase related protein 2 (gene/pseudogene))
- DGAT1 (diacylglycerol O-acyltransferase 1)
- MTTP (microsomal triglyceride transfer protein)
- CD36 (CD36 molecule (CD36 blood group))
- LIPA (lipase A, lysosomal acid type)
- MGLL (monoglyceride lipase)
- CEL (carboxyl ester lipase)
- P4HB (prolyl 4-hydroxylase subunit beta)
- MOGAT3 (monoacylglycerol O-acyltransferase 3)
- PNLIPRP1 (pancreatic lipase related protein 1)
- APOC3 (apolipoprotein C3)
- PNPLA4 (patatin like domain 4, phospholipase and triacylglycerol lipase)

Link: http://www.hmdb.ca/metabolites/HMDB54743
